AICAR Transformylase Inosine Monophosphate Cyclohydrolase Deficiency
Rattus norvegicus, Rat Genome Database disease ontology annotations

Identifier: DOID:9005133
Synonyms: AICA-RIBOSIDURIA; AICA-ribosiduria due to ATIC deficiency; AICA ribosuria due to ATIC deficiency; AICAR transformylase/IMP cyclohydrolase deficiency; ATIC deficiency
Parent terms: is a intellectual disability; is a epilepsy; is a Congenital Abnormalities
Evidence codes: ISO sequence orthology

Genes annotated directly (1):
- Atic (5-aminoimidazole-4-carboxamide ribonucleotide formyltransferase/IMP cyclohydrolase): ISO from OMIM; ISO from CTD PMID:15114530; ISO from ClinVar PMID:25741868
